# sensitive to tamoxifen

Organism: Schizosaccharomyces pombe
Source: PomBase single-locus phenotype annotations

A phenotype observed in the vegetative growth phase of the life cycle in which cells show increased sensitivity to tamoxifen. Cells stop growing (and may die) at a concentration of tamoxifen that allows wild type cells to grow.

Genes whose perturbation gives this phenotype (71):
- alg12 (dolichyl-P-Man:Man(7)GlcNAc(2)-PP-dolichyl-alpha-1,6-mannosyltransferase): alg12delta (deletion, cell growth assay) PMID:26628015
- asn2 (asparagine synthase): asn2delta (deletion, cell growth assay) PMID:26628015
- atg1802 (phosphatidylinositol-3,5-bisphosphate binding protein Atg1802): atg1802delta (deletion, cell growth assay) PMID:26628015
- ath1 (ataxin-2-like protein): ath1delta (deletion, cell growth assay) PMID:26628015
- caf5 (plasma membrane spermine family transmembrane transporter Caf5): caf5delta (deletion, cell growth assay) PMID:26628015
- cam1 (calmodulin): cam1+ (wild_type, Overexpression, cell growth assay) PMID:26628015
- ccr1 (NADPH--hemoprotein reductase): ccr1delta (deletion, cell growth assay) PMID:32571823; ccr1-1 (amino_acid_mutation, Not assayed or wild type, cell growth assay) PMID:32571823
- cct6 (chaperonin-containing T-complex zeta subunit Cct6): cct6delta (deletion, cell growth assay) PMID:35172472
- chz1 (histone chaperone Chz1): chz1delta (deletion, cell growth assay) PMID:26628015
- cip2 (RNA-binding protein Cip2): cip2delta (deletion, cell growth assay) PMID:26628015
- cki3 (serine/threonine protein kinase (CK1 family) Cki3): cki3delta (deletion, cell growth assay) PMID:35172472
- coa5 (cytochrome c oxidase assembly protein Coa5): coa5delta (deletion, cell growth assay) PMID:26628015
- coq5 (C-methytransferase): coq5delta (deletion, cell growth assay) PMID:26628015
- cyb502 (cytochrome b5): cyb502delta (deletion, cell growth assay) PMID:26628015
- dad1 (DASH complex subunit Dad1): dad1delta (deletion, cell growth assay) PMID:26628015
- eap1 (eIF4E-associated protein Eap1): eap1delta (deletion, cell growth assay) PMID:26628015
- ebp1 (protein Ebp1): ebp1delta (deletion, cell growth assay) PMID:26628015
- elp1 (elongator subunit Iki3): elp1delta (deletion, cell growth assay) PMID:26628015
- ent3 (ENTH/VHS domain-containing protein Ent3): ent3delta (deletion, cell growth assay) PMID:26628015
- erd1 (EXS domain-containing protein): erd1delta (deletion, cell growth assay) PMID:26628015
- erg1 (squalene monooxygenase Erg1): erg1+ (wild_type, Overexpression, cell growth assay) PMID:26628015
- erg11 (sterol 14-demethylase): erg11+ (wild_type, Overexpression, cell growth assay) PMID:26628015
- his7 (phosphoribosyl-AMP cyclohydrolase/phosphoribosyl-ATP pyrophosphohydrolase His7): his7delta (deletion, cell growth assay) PMID:26628015
- imp1 (importin alpha family nuclear import signal receptor adaptor Imp1): imp1delta (deletion, cell growth assay) PMID:26628015
- ips1 (GIDA family tRNA uridine 5-carboxymethylaminomethyl modification enzyme): ips1delta (deletion, cell growth assay) PMID:26628015
- ivn1 (aminophospholipid translocase regulatory protein Ivn1): ivn1delta (deletion, cell growth assay) PMID:26628015
- lcf2 (long-chain-fatty-acid-CoA ligase): lcf2delta (deletion, cell growth assay) PMID:26628015
- leo1 (RNA polymerase II-associated Paf1 complex protein Leo1): leo1delta (deletion, cell growth assay) PMID:35172472
- lub1 (WD repeat protein Lub1): lub1delta (deletion, cell growth assay) PMID:26628015
- lys9 (saccharopine dehydrogenase): lys9delta (deletion, cell growth assay) PMID:26628015
- mto1 (gamma tubulin complex linker Mto1): mto1delta (deletion, cell growth assay) PMID:26628015
- mug14 (adducin, involved in actin cytoskeleton organization): mug14delta (deletion, cell growth assay) PMID:26628015
- nas2 (26S proteasome regulatory particle assembly protein): nas2delta (deletion, cell growth assay) PMID:26628015
- nat2 (N alpha-acetylation related protein Nat2): nat2delta (deletion, cell growth assay) PMID:26628015
- nht1 (Ino80 complex HMG box subunit Nht1): nht1delta (deletion, cell growth assay) PMID:26628015
- oga1 (protein stm1): oga1delta (deletion, cell growth assay) PMID:35172472
- pal1 (protein Pal1): pal1delta (deletion, cell growth assay) PMID:26628015
- pas1 (cyclin Pas1): pas1delta (deletion, cell growth assay) PMID:35172472
- pet1 (phosphoenolpyruvate transmembrane transporter Pet1): pet1delta (deletion, cell growth assay) PMID:26628015
- pms1 (MutL family mismatch-repair protein Pms1): pms1delta (deletion, cell growth assay) PMID:26628015
- ppb1 (calcium-dependent serine/threonine protein phosphatase calcineurin catalytic subunit Ppb1): ppb1+ (wild_type, Overexpression, cell growth assay) PMID:26628015; ppb1deltaC (unknown, Overexpression, cell growth assay) PMID:26628015
- ppn1 (cleavage and polyadenylation specificity factor complex-associated protein): ppn1delta (deletion, cell growth assay) PMID:26628015
- ppr2 (PPR repeat-containing protein Ppr2): ppr2delta (deletion, cell growth assay) PMID:26628015
- pvg2 (Golgi 4,6-pyruvylated galactose (PvGal) residue biosynthesis protein Pvg2): pvg2delta (deletion, cell growth assay) PMID:26628015
- pzh1 (serine/threonine protein phosphatase Pzh1): pzh1delta (deletion, cell growth assay) PMID:26628015
- rbk1 (ribokinase): rbk1delta (deletion, cell growth assay) PMID:26628015
- rfp2 (SUMO-targeted ubiquitin-protein ligase subunit Rfp2): rfp2delta (deletion, cell growth assay) PMID:26628015
- rgp1 (protein sat1): rgp1delta (deletion, cell growth assay) PMID:26628015
- rik1 (CLRC ubiquitin ligase complex WD repeat protein Rik1): rik1delta (deletion, cell growth assay) PMID:35172472
- rog1 (lipase): rog1delta (deletion, cell growth assay) PMID:26628015
- rrf1 (translation termination factor Rrf1): rrf1delta (deletion, cell growth assay) PMID:26628015
- rud3 (golgin protein Rud3): rud3delta (deletion, cell growth assay) PMID:26628015
- sck2 (serine/threonine protein kinase S6K family Sck2): sck2delta (deletion, cell growth assay) PMID:35172472
- scs7 (sphingolipid alpha-hydroxylase): scs7delta (deletion, cell growth assay) PMID:26628015
- sec72 (Sec7 domain-containing protein sec72): sec72delta (deletion, cell growth assay) PMID:35172472
- shr3 (chaperone protein Shr3): shr3delta (deletion, cell growth assay) PMID:26628015
- sks2 (ribosome-associated molecular chaperone Sks2): sks2delta (deletion, cell growth assay) PMID:35172472
- SPOM_SPAC824.09C (GTPase-activating protein): age1delta (deletion, cell growth assay) PMID:26628015
- SPOM_SPBC30D10.14 (dienelactone hydrolase family protein): SPBC30D10.14delta (deletion, cell growth assay) PMID:26628015
- SPOM_SPCC126.08C (lectin family glycoprotein receptor): SPCC126.08cdelta (deletion, cell growth assay) PMID:35172472
- tcg1 (single-stranded telomeric-binding protein Tgc1): tcg1delta (deletion, cell growth assay) PMID:26628015
- the13 (acyl-CoA thioesterase): the13delta (deletion, cell growth assay) PMID:26628015
- tlg2 (SNARE protein Tlg2): tlg2delta (deletion, cell growth assay) PMID:26628015
- tls1 (splicing factor Tls1): tls1delta (deletion, cell growth assay) PMID:26628015
- trm1 (tRNA (guanine-N2)-dimethyltransferase Trm1): trm1delta (deletion, cell growth assay) PMID:26628015
- trt1 (telomerase reverse transcriptase Trt1): trt1delta (deletion, cell growth assay) PMID:26628015
- tvp15 (COPI-coated vesicle-associated protein): tvp15delta (deletion, cell growth assay) PMID:35172472
- ubp14 (ubiquitin hydrolase Ubp14): ubp14delta (deletion, cell growth assay) PMID:26628015
- vps24 (ESCRT-III subunit protein VPS24): vps24delta (deletion, cell growth assay) PMID:26628015
- vps54 (GARP complex subunit Vps54): vps54delta (deletion, cell growth assay) PMID:35172472
- ypa1 (type 2A protein phosphatase regulator): ypa1delta (deletion, cell growth assay) PMID:26628015

Identifier: FYPO:0005252
Synonyms: hypersensitive to tamoxifen; sensitive to tamoxifen during vegetative growth
Parent terms: is a increased sensitivity to chemical during vegetative growth
